regulation of TOR signaling (GO:0032006)
Danio rerio, FishEnrichr library GO Biological Process GeneRIF

Set type: genes linked to the term through PubMed papers that mention both

Genes (9):
192346, apc, bdnf, ccdc28b, mtor, shha, sox11a, tp53, tsc2
